Gene set: chrng
Species: Homo sapiens
Database: Harmonizome dataset GeneRIF Biological Term Annotations
Description: cholinergic receptor, nicotinic, gamma (muscle). The mammalian muscle-type acetylcholine receptor is a transmembrane pentameric glycoprotein with two alpha subunits, one beta, one delta, and one epsilon (in adult skeletal muscle) or gamma (in fetal and denervated muscle) subunit. This gene, which encodes the gamma subunit, is expressed prior to the thirty-third week of gestation in humans. The gamma subunit of the acetylcholine receptor plays a role in neuromuscular organogenesis and ligand binding and disruption of gamma subunit expression prevents the correct localization of the receptor in cell membranes. Mutations in this gene cause Escobar syndrome and a lethal form of multiple pterygium syndrome. Muscle-type acetylcholine receptor is the major antigen in the autoimmune disease myasthenia gravis.[provided by RefSeq, Sep 2009] (NCBI Entrez Gene Database, 1146)
Set type: biological term
Association: gene-biological term associations from literature-supported statements describing functions of genes
Measurement: association by literature curation

Genes (3):
- CHRNA1 (cholinergic receptor nicotinic alpha 1 subunit)
- CHRND (cholinergic receptor nicotinic delta subunit)
- CHRNG (cholinergic receptor nicotinic gamma subunit)
